Organism: Homo sapiens
Source: miEAA, NPInter mature

microRNAs (5):
hsa-miR-127-5p, hsa-miR-425-5p, hsa-miR-485-3p, hsa-miR-489-3p, hsa-miR-6088

microRNA set: NONHSAG027982
